Ionocyte Cell Lung Human
Homo sapiens, Enrichr library CellMarker 2024

Set type: marker genes of a cell type
Resource: http://bio-bigdata.hrbmu.edu.cn/CellMarker/

Genes (294):
ACP1, ACSL1, ACVR1, ADGRF5, ADM, AGPAT2, AIFM1, AKAP7, AKIP1, AKIRIN1, AKR1B1, AMACR, ANGEL2, ANK2, ANKRD6, ANKRD9, APLP2, APP, ARL4A, ARL6IP5, ASCL3, ATL2, ATP11A, ATP1A1, ATP6V0A4,
ATP6V0B, ATP6V0C, ATP6V0D2, ATP6V1A, ATP6V1B1, ATP6V1C2, ATP6V1F, ATP6V1G3, ATP7A, AXIN1, BCL2, BCOR, BCR, BFAR, BIK, BLTP3B, BMF, BPIFA2, BRPF1, BSND, C1D, CA12, CALML3, CAMK2B, CBR3,
CCDC107, CCDC85C, CCNJL, CD164, CD9, CDA, CDKN1B, CELF2, CEP20, CFTR, CGNL1, CHST15, CLCN3, CLCNKA, CLCNKB, CLGN, CNN3, CORO7, COX5B, COX6B2, COX7B, COXFA4, CSPG5, CYP51A1, DARS1,
DDAH2, DHRS7, DMRT2, DOCK11, DOCK4, DOCK6, DUSP6, EFHD1, EIF2AK3, EIF4E2, EIPR1, EPCAM, ETS1, FAM114A1, FAM120AOS, FAM174B, FAM43A, FAM89B, FASTKD2, FBXO32, FOXI1, FOXP1, FRYL, FXYD2, FXYD6,
FXYD6-FXYD2, GABARAPL1, GADD45G, GAREM1, GNA11, GOLM1, GPD1L, GPR160, GPRC5B, GRPEL2, GYG1, H1-0, H3-3A, HDAC4, HEPACAM2, HILPDA, HPCAL1, ID3, ID4, IGF1, IGFBP5, IMPA2, INO80, INPPL1, IQGAP2,
IRF2BPL, ITPKB, ITPR2, ITPRID2, JADE1, JAM3, KCNH1, KCNMA1, KHDRBS3, KIDINS220, KLC1, KLHL23, KRT18, KRT7, KRT8, KRT80, LBH, LEF1, LGR4, LIMA1, LRRC42, LTBP2, MAF, MAN2A1, MAOA,
MCRIP2, MEF2D, MEGF9, MEN1, METTL13, MGAT5, MIEF1, MIMS2, MPC1, MRFAP1L1, MRPL34, MRPS26, MTHFD1L, MYO6, NCALD, NCKAP5, NDST1, NEDD4L, NEURL1, NGFR, NIPSNAP2, NRIP3, NT5C, NT5DC3, NUDT16L1,
OSBPL1A, PALM2AKAP2, PCBP4, PDE1C, PDK3, PHF23, PI4KB, PKIB, PLCB4, PLCG2, PLEKHF2, PLEKHG3, PLXDC2, PMP22, POSTN, PPARGC1A, PPP1R12B, PPP1R18, PPP2CA, PPP2R3A, PRDM4, PRKAG2, PRPF38A, PSD3, PSEN2,
PTAFR, PTGFRN, PTK2, PXDN, PYGB, PYGO2, QSOX1, RAB37, RAD51C, RALA, RARRES2, RBMXL1, RCAN2, RECQL, REPIN1, RERG, RET, RFK, RGMA, RNF34, RPS6KC1, RRM2B, RTL6, RTL8A, SAV1,
SC5D, SCARB2, SCNN1B, SDC2, SEC11C, SEC23B, SEMA3C, SH3GLB1, SHISA2, SHTN1, SIRT2, SLC12A2, SLC14A1, SLC25A23, SLC29A1, SLC2A12, SLC35F3, SLC9A7, SMARCB1, SMOC1, SNTB1, ST14, STAC2, SUCLG1, SULT1C2,
SVIL, SYT7, TBC1D1, TBC1D14, TBC1D2B, TBC1D4, TBC1D9, TFCP2L1, TFG, TFPI, TGFB3, TGFBR2, THBS1, TMEM160, TMEM51, TMEM61, TMPRSS11E, TMPRSS13, TMSB4X, TMTC3, TMUB1, TPD52, TPM1, TRIM47, TRIM8,
TSPAN14, TWSG1, UBXN2B, UNC45A, USF2, USP53, UST, UXT, VBP1, VEGFB, VGLL4, VPS50, WDR1, WLS, YTHDC1, ZDHHC3, ZNF410, ZNF493, ZNF704
